Organism: Homo sapiens
Source: miEAA, GO Annotations indirect mature

microRNAs (424):
hsa-let-7a-5p, hsa-let-7b-5p, hsa-let-7c-5p, hsa-miR-105-5p, hsa-miR-10a-3p, hsa-miR-1207-5p, hsa-miR-122-5p, hsa-miR-1224-3p, hsa-miR-1226-5p, hsa-miR-1227-5p, hsa-miR-1237-5p, hsa-miR-124-3p, hsa-miR-1249-5p, hsa-miR-1255a, hsa-miR-1255b-5p, hsa-miR-125b-5p, hsa-miR-126-3p, hsa-miR-1260a, hsa-miR-1260b, hsa-miR-1264, hsa-miR-1271-5p, hsa-miR-1273h-5p, hsa-miR-1285-3p, hsa-miR-1292-5p, hsa-miR-1295a,
hsa-miR-130b-5p, hsa-miR-132-5p, hsa-miR-1321, hsa-miR-134-5p, hsa-miR-139-3p, hsa-miR-140-3p, hsa-miR-140-5p, hsa-miR-142-3p, hsa-miR-145-5p, hsa-miR-149-3p, hsa-miR-151a-3p, hsa-miR-1539, hsa-miR-155-5p, hsa-miR-15a-5p, hsa-miR-15b-5p, hsa-miR-16-5p, hsa-miR-17-3p, hsa-miR-181a-2-3p, hsa-miR-182-5p, hsa-miR-1825, hsa-miR-1827, hsa-miR-184, hsa-miR-185-3p, hsa-miR-185-5p, hsa-miR-186-3p,
hsa-miR-186-5p, hsa-miR-1908-5p, hsa-miR-1909-3p, hsa-miR-1910-3p, hsa-miR-192-5p, hsa-miR-193a-3p, hsa-miR-193b-3p, hsa-miR-194-3p, hsa-miR-195-5p, hsa-miR-196a-5p, hsa-miR-199a-5p, hsa-miR-199b-5p, hsa-miR-204-5p, hsa-miR-205-3p, hsa-miR-2114-5p, hsa-miR-214-3p, hsa-miR-215-5p, hsa-miR-218-5p, hsa-miR-219b-3p, hsa-miR-219b-5p, hsa-miR-22-3p, hsa-miR-223-3p, hsa-miR-23a-3p, hsa-miR-24-1-5p, hsa-miR-24-2-5p,
hsa-miR-24-3p, hsa-miR-26b-5p, hsa-miR-27b-5p, hsa-miR-28-5p, hsa-miR-296-3p, hsa-miR-296-5p, hsa-miR-29b-2-5p, hsa-miR-302f, hsa-miR-3064-5p, hsa-miR-3065-3p, hsa-miR-30a-5p, hsa-miR-30b-3p, hsa-miR-30b-5p, hsa-miR-30c-1-3p, hsa-miR-30c-2-3p, hsa-miR-30c-5p, hsa-miR-30d-5p, hsa-miR-30e-5p, hsa-miR-3118, hsa-miR-3122, hsa-miR-3126-5p, hsa-miR-3133, hsa-miR-3135a, hsa-miR-3135b, hsa-miR-3136-3p,
hsa-miR-3139, hsa-miR-3140-3p, hsa-miR-3148, hsa-miR-3150b-3p, hsa-miR-3153, hsa-miR-3154, hsa-miR-3155a, hsa-miR-3155b, hsa-miR-3165, hsa-miR-3173-3p, hsa-miR-3179, hsa-miR-3180, hsa-miR-3180-3p, hsa-miR-3187-3p, hsa-miR-3187-5p, hsa-miR-3189-3p, hsa-miR-3192-5p, hsa-miR-3196, hsa-miR-3199, hsa-miR-32-5p, hsa-miR-3202, hsa-miR-320a-3p, hsa-miR-329-3p, hsa-miR-335-5p, hsa-miR-338-3p,
hsa-miR-33a-5p, hsa-miR-33b-5p, hsa-miR-34a-5p, hsa-miR-34c-5p, hsa-miR-3605-3p, hsa-miR-3611, hsa-miR-3612, hsa-miR-3619-5p, hsa-miR-362-3p, hsa-miR-363-3p, hsa-miR-3652, hsa-miR-3661, hsa-miR-3664-3p, hsa-miR-3671, hsa-miR-3677-3p, hsa-miR-3686, hsa-miR-3689a-3p, hsa-miR-3689b-3p, hsa-miR-3689c, hsa-miR-3689d, hsa-miR-375-3p, hsa-miR-383-3p, hsa-miR-3911, hsa-miR-3913-3p, hsa-miR-3913-5p,
hsa-miR-3929, hsa-miR-3934-3p, hsa-miR-3937, hsa-miR-3941, hsa-miR-3973, hsa-miR-423-5p, hsa-miR-4260, hsa-miR-4264, hsa-miR-4267, hsa-miR-4270, hsa-miR-4271, hsa-miR-4276, hsa-miR-4284, hsa-miR-4285, hsa-miR-4292, hsa-miR-4302, hsa-miR-4306, hsa-miR-4308, hsa-miR-4428, hsa-miR-4430, hsa-miR-4433a-3p, hsa-miR-4434, hsa-miR-4435, hsa-miR-4436a, hsa-miR-4441,
hsa-miR-4443, hsa-miR-4446-3p, hsa-miR-4453, hsa-miR-4456, hsa-miR-4471, hsa-miR-4475, hsa-miR-4476, hsa-miR-4478, hsa-miR-4481, hsa-miR-4488, hsa-miR-4492, hsa-miR-4498, hsa-miR-4499, hsa-miR-449a, hsa-miR-449b-3p, hsa-miR-449b-5p, hsa-miR-4505, hsa-miR-450a-1-3p, hsa-miR-4510, hsa-miR-4515, hsa-miR-4516, hsa-miR-4530, hsa-miR-4531, hsa-miR-4538, hsa-miR-4644,
hsa-miR-4649-3p, hsa-miR-4650-5p, hsa-miR-4663, hsa-miR-4668-5p, hsa-miR-4689, hsa-miR-4690-5p, hsa-miR-4691-3p, hsa-miR-4694-3p, hsa-miR-4695-5p, hsa-miR-4697-3p, hsa-miR-4697-5p, hsa-miR-4700-3p, hsa-miR-4701-5p, hsa-miR-4704-3p, hsa-miR-4706, hsa-miR-4711-5p, hsa-miR-4716-3p, hsa-miR-4721, hsa-miR-4722-5p, hsa-miR-4723-5p, hsa-miR-4725-3p, hsa-miR-4728-5p, hsa-miR-4734, hsa-miR-4739, hsa-miR-4745-5p,
hsa-miR-4747-5p, hsa-miR-4749-5p, hsa-miR-4755-3p, hsa-miR-4756-5p, hsa-miR-4760-3p, hsa-miR-4763-3p, hsa-miR-4768-3p, hsa-miR-4778-5p, hsa-miR-4779, hsa-miR-4781-5p, hsa-miR-4784, hsa-miR-4789-3p, hsa-miR-4796-3p, hsa-miR-4797-3p, hsa-miR-4797-5p, hsa-miR-484, hsa-miR-485-5p, hsa-miR-486-3p, hsa-miR-489-3p, hsa-miR-493-3p, hsa-miR-5000-3p, hsa-miR-5001-5p, hsa-miR-5007-5p, hsa-miR-5008-5p, hsa-miR-504-3p,
hsa-miR-509-3-5p, hsa-miR-5093, hsa-miR-510-5p, hsa-miR-512-5p, hsa-miR-513b-3p, hsa-miR-514a-3p, hsa-miR-514b-3p, hsa-miR-5186, hsa-miR-5187-5p, hsa-miR-5189-5p, hsa-miR-5190, hsa-miR-5195-3p, hsa-miR-5195-5p, hsa-miR-5196-5p, hsa-miR-5197-3p, hsa-miR-5197-5p, hsa-miR-520d-5p, hsa-miR-520g-3p, hsa-miR-520h, hsa-miR-524-5p, hsa-miR-532-3p, hsa-miR-542-3p, hsa-miR-545-5p, hsa-miR-548ag, hsa-miR-548ai,
hsa-miR-548as-3p, hsa-miR-548au-3p, hsa-miR-548ba, hsa-miR-548c-3p, hsa-miR-548s, hsa-miR-551b-5p, hsa-miR-5584-5p, hsa-miR-5588-3p, hsa-miR-5589-5p, hsa-miR-5590-5p, hsa-miR-5690, hsa-miR-5693, hsa-miR-5698, hsa-miR-570-3p, hsa-miR-570-5p, hsa-miR-5700, hsa-miR-5703, hsa-miR-574-5p, hsa-miR-5787, hsa-miR-586, hsa-miR-588, hsa-miR-598-3p, hsa-miR-603, hsa-miR-604, hsa-miR-607,
hsa-miR-6079, hsa-miR-6085, hsa-miR-6089, hsa-miR-612, hsa-miR-6127, hsa-miR-6129, hsa-miR-6130, hsa-miR-6133, hsa-miR-6165, hsa-miR-619-5p, hsa-miR-625-5p, hsa-miR-626, hsa-miR-631, hsa-miR-647, hsa-miR-6499-3p, hsa-miR-650, hsa-miR-6504-5p, hsa-miR-6506-5p, hsa-miR-6507-5p, hsa-miR-6509-3p, hsa-miR-6511a-5p, hsa-miR-6512-3p, hsa-miR-6513-5p, hsa-miR-6515-5p, hsa-miR-658,
hsa-miR-663a, hsa-miR-665, hsa-miR-671-5p, hsa-miR-6720-5p, hsa-miR-6721-5p, hsa-miR-6722-3p, hsa-miR-6724-5p, hsa-miR-6728-5p, hsa-miR-6731-5p, hsa-miR-6733-5p, hsa-miR-6734-5p, hsa-miR-6739-5p, hsa-miR-6754-5p, hsa-miR-6755-5p, hsa-miR-6757-5p, hsa-miR-6760-5p, hsa-miR-6762-3p, hsa-miR-6773-5p, hsa-miR-6777-5p, hsa-miR-6778-3p, hsa-miR-6779-3p, hsa-miR-6779-5p, hsa-miR-6780a-5p, hsa-miR-6780b-5p, hsa-miR-6781-5p,
hsa-miR-6783-5p, hsa-miR-6785-5p, hsa-miR-6786-3p, hsa-miR-6787-5p, hsa-miR-6788-5p, hsa-miR-6791-3p, hsa-miR-6791-5p, hsa-miR-6794-5p, hsa-miR-6797-5p, hsa-miR-6799-5p, hsa-miR-6808-5p, hsa-miR-6813-5p, hsa-miR-6816-5p, hsa-miR-6820-5p, hsa-miR-6821-5p, hsa-miR-6823-5p, hsa-miR-6825-5p, hsa-miR-6828-5p, hsa-miR-6829-3p, hsa-miR-6829-5p, hsa-miR-6834-5p, hsa-miR-6836-3p, hsa-miR-6842-3p, hsa-miR-6846-3p, hsa-miR-6851-5p,
hsa-miR-6853-5p, hsa-miR-6854-5p, hsa-miR-6857-3p, hsa-miR-6858-5p, hsa-miR-6860, hsa-miR-6870-5p, hsa-miR-6875-5p, hsa-miR-6876-3p, hsa-miR-6876-5p, hsa-miR-6877-5p, hsa-miR-6880-5p, hsa-miR-6882-3p, hsa-miR-6883-5p, hsa-miR-6884-5p, hsa-miR-6889-5p, hsa-miR-6890-3p, hsa-miR-6891-5p, hsa-miR-6893-5p, hsa-miR-7-5p, hsa-miR-708-5p, hsa-miR-7106-5p, hsa-miR-7111-5p, hsa-miR-7155-3p, hsa-miR-7160-3p, hsa-miR-7160-5p,
hsa-miR-7515, hsa-miR-761, hsa-miR-762, hsa-miR-765, hsa-miR-769-5p, hsa-miR-7847-3p, hsa-miR-7851-3p, hsa-miR-7853-5p, hsa-miR-7977, hsa-miR-8052, hsa-miR-8059, hsa-miR-8071, hsa-miR-8085, hsa-miR-8485, hsa-miR-873-5p, hsa-miR-877-3p, hsa-miR-887-5p, hsa-miR-92b-3p, hsa-miR-92b-5p, hsa-miR-940, hsa-miR-943, hsa-miR-9500, hsa-miR-96-5p, hsa-miR-98-5p

microRNA set: microvillus membrane (GO:0031528)
